Organism: Drosophila melanogaster
Source: FlyEnrichr library GO Biological Process GeneRIF
Set type: genes linked to the term through PubMed papers that mention both

Genes (17):
capu cpb ct dia heph hpo kn Lam Mer mir-1 Nedd4 parvin Rab6 sals sktl Strip wash

Set: regulation of actin cytoskeleton organization (GO:0032956)
